Organism: Schizosaccharomyces pombe
Source: Gene Ontology annotations
Aspect: molecular function
Evidence codes: EXP inferred from experiment; IBA biological aspect of ancestor; IEA electronic annotation

Genes annotated directly (2):
- qtr2 (queuine tRNA-ribosyltransferase accessory subunit Qtrtd1/Qtr2): contributes to, EXP PMID:26424849 | enables, IEA
- qtr1 (queuine tRNA-ribosyltransferase): enables, IEA; IBA

GO term: tRNA-guanosine(34) queuine transglycosylase activity
Catalysis of the reaction: guanosine34 in tRNA + queuine = guanine + queuosine34 in tRNA.
Identifier: GO:0008479
Synonyms: eTGT; queuine tRNA-ribosyltransferase; queuine(34) transfer ribonucleate ribosyltransferase; tRNA-guanosine(34) queuine transglycosylase
Parent terms: is a pentosyltransferase activity; is a catalytic activity, acting on a tRNA
